Organism: Homo sapiens
Source: ChIP-Atlas target genes
Method: ChIP-seq peaks within 1 kb of the transcription start site, averaged over public experiments; at most 1,000 genes are listed

Genes ranked by mean peak score (68):
ZNF595 NDUFAB1 OPLAH STRIP1 SEC24C ERAP1 CLPX ZSCAN31 C6orf89 LSM10 ZAP70 TBX6 NAGLU ZFYVE1 TSLIG1 RBBP4 TYW2 CARD8 UFD1 CDC45 SEC14L1 NPAS4 MPND ALDH3B1 FEM1A
VDAC2 LEPROTL1 WBP1L IFTAP CCDC124 SKIC2 NELFE CMTM3 NTPCR NUPR1 GTF2IRD1 NOSIP LRRC61 ARID4A P4HB GTF2H4 C1orf174 NOS3 ACBD5 DHX40 SLX4IP CDK5RAP2 DYNLT4 BTBD19 HACD2
PSMD9 HPD CHD4 GTPBP2 SUPV3L1 OR8G2P WSB1 WDR74 SYF2 COL6A1 STK40 CXXC1 TBX1 FUT1 TP53 ARHGEF2 THBS1 CXCR2

Factor: PTTG1 (PTTG1 regulator of sister chromatid separation, securin)
